neoplastic eye
Xenopus tropicalis, Xenbase phenotype annotations

The presence of abnormally proliferating masses of cells in eye.

Identifier: XPO:0141638
Synonyms: tumorous eye

Genes whose perturbation gives this phenotype (2):
- rb1 (retinoblastoma 1): CRISPR PMID:27739525
- rbl1 (retinoblastoma-like 1): CRISPR PMID:27739525
